oxidative stress-induced premature senescence
Homo sapiens, miEAA, miRPathDB GO Biological process mature

microRNAs (5):
- hsa-miR-1207-5p
- hsa-miR-27a-3p
- hsa-miR-4763-3p
- hsa-miR-491-5p
- hsa-miR-494-3p
